Organism: Homo sapiens
Source: HGNC gene groups

Members (5):
SEC61A1 SEC61A2 SEC61B SEC61G SERP1

Gene group: Sec61 complex subunits
The Sec61 complex provides a ribosome docking site, houses a channel across the membrane, and contains a lateral gate that opens toward the lipid bilayer. Model multipass proteins can be stitched into the membrane by iteratively using Sec61's lateral gate for transmembrane domain insertion and its central pore for translocation of flanking domains. References: PMID:38787756, PMID:40535761, PMID:36096638, PMID:35940906, PMID:36277220.
Identifier: HGNC group 3739
